Organism: Homo sapiens
Source: Harmonizome dataset GeneRIF Biological Term Annotations
Set type: biological term
Association: gene-biological term associations from literature-supported statements describing functions of genes
Measurement: association by literature curation

Genes (799):
ABCA1, ABCB1, ABCC6, ABCC8, ABCD1, ABHD5, ABL1, ACACA, ACAD9, ACE, ACE2, ACLY, ACOT11, ACP1, ACP5, ACSL1, ACSL4, ACSM2B, ACSS2, ACTN3, ACVR1C, ADA, ADAM28, ADARB2, ADGRE5,
ADH1C, ADIPOQ, ADIPOR1, ADIPOR2, ADM, ADRA1A, ADRA2A, ADRA2B, ADRB2, ADRB3, ADSL, AFM, AGER, AGT, AGTR1, AGTR2, AHI1, AHSG, AKAP10, AKR1B1, AKR1B10, AKR1C3, AKT1, AKT2, ALDH1A3,
ALDH2, ALDH3A1, ALK, ALPL, AMH, AMPD1, AMPD3, ANGPT1, ANGPT2, ANGPTL3, ANGPTL4, ANGPTL6, ANKH, APLN, APOA1, APOA2, APOA5, APOB, APOC1, APOC3, APOE, APOM, APOO, APP, AQP1,
AQP7, AQP9, AR, ARHGEF12, ARL15, ARL4C, ARNT, ARRDC3, ARRDC4, ASS1, ATF4, ATG101, ATG7, ATM, ATP10A, ATP1A2, ATP7A, ATP7B, ATXN3, AUH, AURKA, AURKB, AVP, AZGP1, B2M,
BAG3, BAX, BCHE, BCL2, BCL2L1, BCS1L, BDNF, BGLAP, BMAL1, BMP4, BPI, BRAP, BRCA1, BTN2A1, C1QTNF1, C3, C5, C5AR2, C9orf72, CA9, CAMK4, CAPN10, CAPN5, CASR, CAT,
CAV1, CAVIN1, CCK, CCL11, CCL2, CCL5, CCR3, CD1D, CD34, CD36, CD40LG, CD44, CDH13, CDKN1B, CEBPA, CEBPB, CEBPD, CERT1, CES1, CETP, CFTR, CHGA, CHN1, CIDEA, CIITA,
CKM, CLEC16A, CLOCK, CNR1, COL18A1, COPA, CPB2, CPT1B, CPT1C, CREB1, CREBBP, CRH, CRP, CRTC1, CRY1, CRY2, CST3, CTBP1, CTBP2, CTF1, CTSS, CUL7, CX3CL1, CX3CR1, CXCL16,
CXCL8, CXCR6, CYBA, CYBB, CYP11A1, CYP11B2, CYP17A1, CYP1A1, CYP1A2, CYP21A2, CYP2A13, CYP2A6, CYP2B6, CYP2C19, CYP2C8, CYP2C9, CYP2D6, CYP2E1, CYP3A4, CYP3A5, CYP3A7, CYP46A1, CYP4F2, CYP7A1, DBP,
DCK, DDAH1, DENND1A, DGAT1, DGKH, DHRS9, DIO2, DLD, DLK1, DLL4, DLX2, DPP4, DUSP1, DYRK1B, E2F1, E4F1, EDN1, EDNRA, EEF2K, EFNA2, EGF, EGFR, EIF2AK4, ELAVL1, ELOVL6,
ENHO, ENPP1, EP300, EPAS1, EPHX1, EPO, ERBB2, ERFE, ERG, ERN1, ESR1, ESR2, ESRRA, ETHE1, F2RL1, F3, FAAH, FABP2, FABP3, FABP4, FADS1, FADS2, FASN, FBXL5, FGB,
FGF19, FGF21, FGF23, FGFR4, FH, FMO3, FMR1, FN1, FNDC5, FOXO1, FOXO3, FTH1, FTO, G6PD, GADD45A, GALE, GAMT, GAS5, GATA2, GATA4, GBA1, GCG, GCH1, GCK, GCKR,
GCLC, GGT1, GGT5, GH1, GHR, GHRL, GHSR, GIP, GJA1, GJB2, GLDC, GLRX, GLUD1, GNB3, GNRH1, GOT1, GOT2, GPBAR1, GPHN, GPI, GPR119, GPT, GPT2, GPX1, GPX3,
GRN, GSDMB, GSK3A, GSK3B, GSTK1, GSTM1, GSTP1, GSTT1, H6PD, HAMP, HBA1, HDAC4, HDAC5, HDAC9, HDLC3, HFE, HGF, HHEX, HIF1A, HIGD1A, HK1, HLA-DRB1, HMGA1, HMGB1, HMGCS2,
HMOX1, HNF1A, HNF1B, HNF4A, HOGA1, HP, HRAS, HSD11B1, HSD11B2, HSD17B10, HSD17B2, HSF1, HSP90AA1, HSPA4, HSPA9, HSPB1, HSPD1, HTATIP2, HTR2A, HTR2C, ICAM1, IDE, IDH1, IDH2, IDO1,
IGF1, IGF1R, IGF2, IGF2BP1, IGF2BP3, IGFBP1, IGFBP3, IGFBP5, IGSF1, IKBKB, IKZF1, IL10, IL15, IL15RA, IL17A, IL18, IL1A, IL1B, IL1RN, IL6, IL6R, IL6ST, IL7, IL7R, INHBB,
INPPL1, INS, INSIG1, INSIG2, INSL3, INSR, IRS1, IRS2, ITLN1, IVD, JAK2, KAT2B, KCNA3, KCNJ11, KCNJ5, KCNK2, KCNMA1, KDM2B, KDM4C, KDR, KHK, KISS1, KL, KLB, KLF11,
KLK3, KLKB1, KLRK1, KRAS, KRT18, L2HGDH, LAMA5, LBP, LCAT, LCN2, LDHA, LDHB, LDHC, LEP, LEPQTL1, LEPR, LETM1, LGALS3, LIPA, LIPC, LIPE, LIPG, LMNA, LPA, LPIN1,
LPL, LPO, LRBA, LRP1B, LRP2, LRP5, LRP6, LTA, LYPLAL1, MAOA, MAPK14, MAPK7, MAPK8, MAT1A, MAT2A, MBL2, MBOAT4, MC3R, MC4R, MCHR1, MCL1, MDH1, MFN2, MGAT4A, MGLL,
MIF, MIR125B1, MIR132, MIR155, MIR181A1, MIR181A2, MIR21, MIR221, MIR23A, MIR33A, MIR33B, MIR34A, MIR34B, MIR34C, MIRLET7G, MKKS, MLXIPL, MMP2, MMP25, MMP3, MMP9, MOGAT2, MRPL44, MSTN, MT-ND1,
MTDH, MTHFR, MTMR9, MTNR1B, MTOR, MTR, MTRR, MTTP, MUC1, MUC16, MYC, NAA10, NAMPT, NAT1, NAT2, NCAM1, NDUFA1, NEDD4L, NELL1, NEWENTRY, NFE2L2, NFKB1, NGF, NLRP3, NLRP5,
NMU, NNMT, NOS1AP, NOS2, NOS3, NOTCH1, NOX1, NOX4, NPC2, NPM1, NPPA, NPPB, NPR1, NPY, NPY1R, NPY2R, NQO1, NR1D1, NR1H2, NR1H3, NR1H4, NR1I2, NR3C1, NR3C2, NR4A1,
NR4A2, NRIP1, NRXN3, NTRK2, NTS, NTSR1, NUAK1, NUAK2, NUPR1, OLR1, OPA3, ORM1, OTC, P2RX7, P2RY1, PANK2, PARL, PBX1, PCCB, PCK1, PCSK1, PCSK9, PCYT2, PDHA1, PDK3,
PDK4, PDP1, PDPK1, PDZK1, PER1, PER2, PER3, PFKFB2, PFKFB3, PFN1, PHB2, PHKA1, PIK3CG, PKLR, PKM, PLA2G2A, PLA2G4C, PLA2G7, PLAT, PLAUR, PLCD1, PLIN1, PLSCR1, PLTP, PMAIP1,
PNPLA2, PNPLA3, POLG, POMC, PON1, PON2, POU2F1, PPARA, PPARD, PPARG, PPARGC1A, PPP1R3C, PPP2CA, PPP2CB, PPRC1, PRDM16, PRDX2, PRKAA1, PRKAA2, PRKAB1, PRKACA, PRKAG2, PRKAG3, PRKCD, PRKCE,
PRL, PRMT1, PRMT5, PROC, PROCR, PSEN1, PSMA6, PTEN, PTGS1, PTH, PTK2, PTPMT1, PTPN1, PTPN22, PTS, PYGM, PYY, QPCTL, QRFPR, RAF1, RARRES2, RBP4, RELA, RETN, RGN,
RLN3, ROMO1, RORA, RPIA, RUNX2, S100A12, S100B, SAA1, SCAP, SCARB1, SCD, SCG3, SCGB1A1, SCN5A, SCNN1A, SCO2, SCT, SELE, SELENOS, SENP2, SERPINA1, SERPINA12, SERPINA6, SERPINE1, SERPINF1,
SFRP5, SGCE, SGK1, SH2B1, SHBG, SHC1, SHH, SHMT1, SHPK, SIRT1, SIRT3, SIRT7, SLC12A7, SLC14A2, SLC15A1, SLC16A1, SLC16A4, SLC22A1, SLC22A12, SLC25A11, SLC25A12, SLC25A13, SLC25A14, SLC25A27, SLC27A4,
SLC27A5, SLC27A6, SLC29A1, SLC2A1, SLC2A2, SLC2A4, SLC2A5, SLC30A8, SLC35D3, SLC4A1, SLC4A5, SLC6A4, SLC6A8, SLC6A9, SLC7A5, SLC9A1, SLC9A5, SLPI, SLU7, SMARCD3, SMOX, SMPD1, SMPD3, SNAI1, SOD1,
SOD2, SOD3, SPARC, SPHK1, SPP1, SPTBN5, SQSTM1, SRD5A1, SREBF1, SRSF2, STAT3, STAU1, STEAP4, STK11, SUCLG1, SULT1A1, SULT1E1, TAFAZZIN, TAP1, TARDBP, TAS2R9, TCF7L2, TFE3, TGFB1, TGFBR1,
TH, THADA, THBD, THRA, TIGAR, TIMP1, TIMP2, TINF2, TLR2, TLR4, TMBIM6, TMEM18, TNF, TNFRSF11B, TNFRSF13C, TNFRSF1A, TNFRSF1B, TNFSF10, TNFSF12, TNFSF13B, TNNT2, TOPBP1, TP53, TP73, TPH2,
TPI1, TPM1, TPMT, TPO, TPSAB1, TRA2B, TRAP1, TRIB1, TRIB3, TRIM37, TRIM63, TRNT1, TRPA1, TRPM8, TSC1, TSC2, TSLP, TTN, TTR, TXNIP, UBIAD1, UBR1, UCK2, UCP1, UCP2,
UCP3, UGT1A1, UGT1A4, USF1, VCAM1, VDR, VEGFA, VHL, VKORC1, VTN, VWF, WNT5A, WNT5B, WRN, WT1, WWOX, XDH, XRCC1, YAP1, YWHAZ, ZFP36, ZMPSTE24, ZNF143, ZPR1

Set: metabolic
